# PPAR signaling pathway

Organism: Homo sapiens
Source: miEAA, miRPathDB WikiPathways mature

microRNAs (10):
- hsa-miR-1298-5p
- hsa-miR-138-5p
- hsa-miR-155-5p
- hsa-miR-26a-1-3p
- hsa-miR-3692-3p
- hsa-miR-4699-5p
- hsa-miR-4733-5p
- hsa-miR-4766-3p
- hsa-miR-618
- hsa-miR-6757-5p
